# negative regulation of autophagy

Organism: Sus scrofa
Source: Gene Ontology annotations
Aspect: biological process
Evidence codes: IBA biological aspect of ancestor; IEA electronic annotation; ISS sequence or structural similarity

Any process that stops, prevents, or reduces the frequency, rate or extent of autophagy. Autophagy is the process in which cells digest parts of their own cytoplasm.

Genes annotated directly (3):
- LEP (leptin): involved in, ISS; IEA
- LEPR (leptin receptor): involved in, IEA; ISS
- WNK1 (WNK lysine deficient protein kinase 1): involved in, IEA; ISS

Genes annotated directly: involved in, IBA (7):
A0A287AMB0, DAPL1, LOC106510645, RRAGB, RRAGC, RRAGD, TPT1

Genes annotated directly: involved in, IBA; IEA (4):
- MTMR9 (myotubularin related protein 9)
- RRAGA (Ras related GTP binding A)
- DAP (death associated protein)
- BMF (Bcl2 modifying factor)

Genes annotated directly: involved in, IEA (21):
EIF4G1, EIF4G2, EP300, ERFE, FOXK1, FOXK2, IL10, IL10RA, KDM4A, KDSR, KLHL22, MTOR, NUPR1, P4HTM, RASIP1, RPTOR, SIRT2, STK38L, TREM2, TRIM25, TRIM27

Further genes annotated to more specific terms (22):
- SNRNP70 (small nuclear ribonucleoprotein U1 subunit 70)
- CLEC16A (C-type lectin domain containing 16A)
- HDAC6 (histone deacetylase 6)
- HTRA2 (HtrA serine peptidase 2)
- TMEM39A (transmembrane protein 39A)
- SMCR8 (SMCR8-C9orf72 complex subunit)
- CTSA (cathepsin A)
- PPTC7 (protein phosphatase targeting COQ7)
- UBQLN4 (ubiquilin 4)
- SNCA (synuclein alpha)
- USP36 (ubiquitin specific peptidase 36)
- NRBP2 (nuclear receptor binding protein 2)
- PHF23 (PHD finger protein 23)
- PINK1 (PTEN induced kinase 1)
- FEZ1 (fasciculation and elongation protein zeta 1)
- FEZ2 (fasciculation and elongation protein zeta 2)
- TSPO (translocator protein)
- MTM1 (myotubularin 1)
- USP30 (ubiquitin specific peptidase 30)
- LRRK2 (leucine rich repeat kinase 2)
- VPS13C (vacuolar protein sorting 13 homolog C)
- LZTS1 (leucine zipper tumor suppressor 1)

Identifier: GO:0010507
Parent terms: is a negative regulation of catabolic process; is a regulation of autophagy
Regulates: negatively regulates autophagy
Child terms with annotated genes: negative regulation of macroautophagy (21); negative regulation of autophagy of mitochondrion (6); negative regulation of chaperone-mediated autophagy (3)
